Gene set: Abnormal Ureteric Bud Morphology MP:0006032
Species: Mus musculus
Database: Enrichr library MGI Mammalian Phenotype Level 4 2024
Set type: genes associated with a phenotype
Resource: http://www.informatics.jax.org/

Genes (19):
Slit2, Gdnf, Amer1, Gpc3, Fras1, Spry1, Ret, Bag6, Hs2st1, Cdh4, Tcf21, Dlg1, Gen1, Notch2, Wnt9b, Lrp4, Gfra1, Greb1l, Prickle1
